Cell type: Vascular stem cell, Blood
Species: Homo sapiens
Database: CellMarker 2.0
Cell Ontology: CL:0000034
Papers: A Case of Abnormal Lymphatic-Like Differentiation and Endothelial Progenitor Cell Activation in Neovascularization Associated with Hemi-Retinal Vein Occlusion. Case reports in ophthalmology 2015 (PMID 26327908)
Tissue: Blood
Condition: normal

Marker genes (2):
- Ki67: experiment (PMID 26327908)
- KIT (KIT proto-oncogene, receptor tyrosine kinase): reported as CD117; experiment (PMID 26327908)
